# site of polarized growth

Organism: Candida parapsilosis CDC317
Source: Gene Ontology annotations
Aspect: cellular component
Evidence codes: IEA electronic annotation

Any part of a cell where non-isotropic growth takes place.

Genes annotated directly (3):
- CDC24 (Rho family guanine nucleotide exchange factor): located in, IEA
- CDC42 (Rho family GTPase): located in, IEA
- FKS1: located in, IEA

Further genes annotated to more specific terms (33):
ACF2, ACT1, ARC15, BEM1, CAS4, CBK1, CMD1, CPAR2_104330, CPAR2_205920, CPAR2_400520, CPAR2_700340, CRN1, CSC25, ENG1, GLC7, HOF1, KIN2, KIP2, MYO2, MYO5, NCE102, PFY1, PHR2, RAS1, RHO1,
RHO2, SEC6, SEC8, SRV2, TPM2, TUB4, WAL1, XOG1

Identifier: GO:0030427
Parent terms: is a cellular anatomical structure
Child terms with annotated genes: growing cell tip (17); mating projection tip (21)
